PACSIN1 (Homo sapiens): relations recorded in curated interaction databases

PACSIN1 interacts with ABL1 (IntAct) [PMID 31413325]; ADAM10 (IntAct) [PMID 25036101]; ADAM17 (IntAct) [PMID 25036101]; ANKRD24 (IntAct/BioGRID) [PMID 20936779, 31413325]; APBB1IP (BioGRID) [PMID 19041431]; ARHGAP17 (IntAct/BioGRID/HPRD) [PMID 11431473, 20936779]; ASAP1 (BioGRID) [PMID 19041431]; CARS1 (BioGRID) [PMID 19041431]; CMSS1 (BioGRID) [PMID 33961781]; COBL (IntAct/BioGRID) [PMID 20936779, 28514442, 31413325, 33961781]; COBLL1 (IntAct/BioGRID) [PMID 20936779, 28514442, 31413325, 33961781]; CST1 (IntAct/BioGRID) [PMID 28514442]; CYFIP2 (BioGRID) [PMID 19041431]; DIP2A (IntAct) [PMID 31413325]; DNM1 (IntAct/BioGRID/HPRD) [PMID 11082044, 15252009]; DNM2 (BioGRID) [PMID 19041431]; DST (IntAct) [PMID 31413325]; EHBP1 (IntAct/BioGRID) [PMID 20936779, 31413325]; EHD3 (IntAct) [PMID 31413325]; FASLG (IntAct) [PMID 16318909]; FCHO2 (IntAct) [PMID 31413325]; FRYL (IntAct) [PMID 31413325]; FTH1 (IntAct/BioGRID) [PMID 20936779]; GAS7 (IntAct/BioGRID) [PMID 20936779]; GNAS (IntAct) [PMID 31413325].
PACSIN1 interacts with HNRNPK (IntAct) [PMID 31413325]; HSPA1A (BioGRID) [PMID 19041431]; HSPA1B (BioGRID) [PMID 19041431]; HSPA7 (BioGRID) [PMID 19041431]; HSPA8 (BioGRID) [PMID 19041431]; HTT (BIND/IntAct/BioGRID/HPRD) [PMID 12354780, 17161366, 17500595]; ITCH (BioGRID) [PMID 26613292, 28235806]; JADE2 (IntAct/BioGRID) [PMID 20936779, 31413325]; KAT7 (IntAct/BioGRID/HPRD) [PMID 16169070]; KHDRBS1 (BioGRID) [PMID 19041431, 22745667]; MAPT (BioGRID) [PMID 23035120]; MICALL1 (BioGRID) [PMID 19041431]; MPRIP (IntAct/BioGRID) [PMID 28514442, 33961781]; MT-ATP8 (IntAct/BioGRID) [PMID 20936779]; MYC (IntAct/BioGRID) [PMID 26496610]; NELFB (IntAct) [PMID 20195357]; NME4 (IntAct) [PMID 32814053]; PACSIN2 (IntAct/BioGRID/HPRD) [PMID 11082044, 16189514, 20936779, 25416956, 28514442, 31413325 and 2 more]; PACSIN3 (IntAct/BioGRID/HPRD) [PMID 11082044, 25416956, 28514442, 31515488, 32296183, 33961781]; PHYHIPL (IntAct) [PMID 31413325]; PLEKHF2 (IntAct/BioGRID) [PMID 32296183]; POT1 (IntAct/BioGRID) [PMID 21044950]; PPP2R1A (BioGRID) [PMID 23443559]; RAI14 (IntAct/BioGRID) [PMID 28514442, 33961781]; RBMX (IntAct) [PMID 31413325].
PACSIN1 interacts with RPL23A (IntAct) [PMID 31413325]; RTKN2 (IntAct/BioGRID) [PMID 20936779]; RWDD4 (BioGRID) [PMID 33961781]; SLC66A2 (IntAct) [PMID 31413325]; SLFN12 (IntAct) [PMID 32814053]; SNRNP70 (IntAct) [PMID 31413325]; SNX12 (IntAct) [PMID 32814053]; SOS1 (IntAct/HPRD) [PMID 11352907, 31413325]; SPTBN1 (IntAct/BioGRID) [PMID 20936779]; SYNJ1 (BioGRID/HPRD) [PMID 11082044]; SYNM (BioGRID) [PMID 17437541]; TPM4 (IntAct/BioGRID) [PMID 20936779]; TRIOBP (IntAct/BioGRID) [PMID 28514442, 33961781]; TRPV4 (HPRD) [PMID 16627472]; USP14 (IntAct) [PMID 31413325]; WAS (BioGRID) [PMID 19041431]; WASF2 (HPRD) [PMID 9950691]; WASL (BioGRID/HPRD) [PMID 11082044, 12426380]; WIPF1 (BioGRID) [PMID 19041431]; YWHAZ (IntAct) [PMID 31413325].